iModulon: HutP – Histidine Utilization iModulon
Species: Bacillus subtilis 168
Database: iModulonDB, dataset nicolas
Regulator: HutP
Function: Histidine uptake and utilization
Category: Amino Acids
Overlap with the known regulon: precision 100%, recall 86%
Method: independent component analysis of an RNA expression compendium
Expression variance explained: 0.78%

Member genes:
- hutH (BSU_39350): histidase [Amino acid transport and metabolism]
- hutU (BSU_39360): urocanase [Amino acid transport and metabolism]
- hutI (BSU_39370): imidazolone-5-propionate hydrolase [Secondary metabolite biosynthesis, transport, and catabolism]
- hutG (BSU_39380): formiminoglutamate hydrolase [Amino acid transport and metabolism]
- S1517 (new_4047463_4047537): intergenic region
- hutM (BSU_39390): histidine permease
